# positive regulation of catabolic process

Organism: Mus musculus
Source: Gene Ontology annotations
Aspect: biological process
Further genes annotated only to more specific terms: 577
Evidence codes: IEA electronic annotation

Any process that activates or increases the frequency, rate or extent of the chemical reactions and pathways resulting in the breakdown of substances.

Genes annotated directly: involved in, IEA (7):
- Atg7 (autophagy related 7)
- Itch (itchy, E3 ubiquitin protein ligase)
- Ldlr (low density lipoprotein receptor)
- Prkaa1 (protein kinase, AMP-activated, alpha 1 catalytic subunit)
- Prkaa2 (protein kinase, AMP-activated, alpha 2 catalytic subunit)
- Prkn (parkin RBR E3 ubiquitin protein ligase)
- Trim32 (tripartite motif-containing 32)

Identifier: GO:0009896
Synonyms: positive regulation of breakdown; positive regulation of catabolism; positive regulation of degradation; up regulation of catabolic process; up-regulation of catabolic process; upregulation of catabolic process
Parent terms: is a positive regulation of metabolic process; is a regulation of catabolic process
Regulates: positively regulates catabolic process
Child terms with annotated genes: positive regulation of mitochondrial RNA catabolic process (3); positive regulation of autophagy (183); positive regulation of nucleotide catabolic process (29); positive regulation of protein catabolic process (229); positive regulation of glycogen catabolic process (6); RNA destabilization (106); positive regulation of lipid catabolic process (38); positive regulation of mRNA catabolic process (116); positive regulation of collagen catabolic process (2); positive regulation of tRNA catabolic process (1); positive regulation of ornithine catabolic process (1); positive regulation of hydrogen peroxide catabolic process (2); positive regulation of DNA catabolic process (8); positive regulation of glucose catabolic process to lactate via pyruvate (1); positive regulation of miRNA catabolic process (4); positive regulation of receptor catabolic process (10)
